Disease: retinitis pigmentosa 91
Species: Mus musculus
Database: Alliance of Genome Resources disease annotations
Description: A retinitis pigmentosa characterized by night blindness and constriction of visual fields, with bone-spicule pigmentation, attenuation of retinal vessels, and optic disc pallor on funduscopy that has material basis in heterozygous mutation in the IMPG1 gene on chromosome 6q14.
Identifier: DOID:0061106
Synonyms: BCAMD; benign concentric annular macular dystrophy; bull's eye maculopathy; Concentric Annular Macular Dystrophy; MCDCA; RP91
Parent terms: is a autosomal dominant disease; is a retinitis pigmentosa; is a macular degeneration
Evidence codes: IEA electronic annotation

Associated genes (2):
- Abca4 (ATP-binding cassette, sub-family A member 4): implicated via orthology, IEA based on ABCA4 (Hsa)
- Impg1 (interphotoreceptor matrix proteoglycan 1): implicated via orthology, IEA based on IMPG1 (Hsa)
